methylmalonate-semialdehyde dehydrogenase (acylating, NAD+) activity
Xenopus tropicalis, Gene Ontology annotations

Catalysis of the reaction: 2-methyl-3-oxopropanoate + CoA + NAD+ = propanoyl-CoA + hydrogencarbonate + NADH + H+. Can also use malonate (3-oxopropanoate) as a substrate. The reaction occurs in two steps with the decarboxylation process preceding CoA-binding. Bicarbonate rather than CO2 is released as a final product.

Identifier: GO:0004491
Parent terms: is a oxidoreductase activity, acting on the aldehyde or oxo group of donors, NAD or NADP as acceptor
Aspect: molecular function
Evidence codes: IBA biological aspect of ancestor; IEA electronic annotation

Genes annotated directly (1):
- aldh6a1 (aldehyde dehydrogenase 6 family member A1): enables, IEA; IBA
